biliary atresia
Rattus norvegicus, Alliance of Genome Resources disease annotations

A cholestasis characterized by blockage of the ducts that carry bile from the liver to the gallbladder.

Identifier: DOID:13608
Synonyms: atresia of bile duct; congenital biliary atresia; extrahepatic biliary atresia; Familial Extrahepatic Biliary Atresia; idiopathic extrahepatic biliary atresia
Parent terms: is a cholestasis; is a bile duct disease; is a Digestive System Abnormalities
Evidence codes: IEA electronic annotation; IEP expression pattern

Associated genes (17):
- Pten (phosphatase and tensin homolog): marker via orthology, IEA based on PTEN (Hsa)
- Sox17 (SRY-box transcription factor 17): implicated via orthology, IEA based on Sox17 (Mmu)
- Mir155 (microRNA 155): marker via orthology, IEA based on MIR155 (Hsa)
- Mir145 (microRNA 145): marker, IEP PMID:28902846 | marker via orthology, IEA based on MIR145 (Hsa)
- Spp1 (secreted phosphoprotein 1): implicated via orthology, IEA based on SPP1 (Hsa)
- Shh (sonic hedgehog signaling molecule): marker via orthology, IEA based on SHH (Hsa)
- Ggt1 (gamma-glutamyltransferase 1): marker via orthology, IEA based on GGT1 (Hsa)
- Cd14 (CD14 molecule): marker via orthology, IEA based on CD14 (Hsa)
- Adipoq (adiponectin, C1Q and collagen domain containing): marker via orthology, IEA based on ADIPOQ (Hsa)
- Gli2 (GLI family zinc finger 2): marker via orthology, IEA based on GLI2 (Hsa)
- Spint2 (serine peptidase inhibitor, Kunitz type, 2): marker via orthology, IEA based on SPINT2 (Hsa)
- Tgfb1 (transforming growth factor, beta 1): marker via orthology, IEA based on TGFB1 (Hsa)
- Add3 (adducin 3): implicated via orthology, IEA based on add3a (Dre)
- Dlk1 (delta like non-canonical Notch ligand 1): marker via orthology, IEA based on DLK1 (Hsa)
- Spint1 (serine peptidase inhibitor, Kunitz type 1): marker via orthology, IEA based on SPINT1 (Hsa)
- Il18 (interleukin 18): implicated via orthology, IEA based on IL18 (Hsa) | marker via orthology, IEA based on IL18 (Hsa)
- Icam1 (intercellular adhesion molecule 1): implicated via orthology, IEA based on ICAM1 (Hsa)
